Organism: Homo sapiens
Source: Harmonizome dataset HMDB Metabolites of Enzymes
Set type: metabolite
Association: protein-metabolite associations by manual literature curation
Measurement: association by literature curation

Genes (34):
PNPLA3, CPT1A, PNPLA4, CES1, PLB1, LIPF, SLC27A1, DGAT2, LIPE, CD36, APOA1, LIPG, MGLL, PNLIPRP2, APOA4, MOGAT2, MOGAT3, CETP, CEL, APOB, CPT2, LIPC, LPL, PNLIP, APOC3,
DGAT1, APOE, P4HB, PNLIPRP1, LIPA, CPT1B, APOA5, MTTP, MOGAT1

Set: TG(16:0/20:5(5Z,8Z,11Z,14Z,17Z)/20:3(5Z,8Z,11Z))
Link: http://www.hmdb.ca/metabolites/HMDB44567
